Phenotype: increased duration of histone H2A phosphorylation during cellular response to methyl methanesulfonate
Species: Schizosaccharomyces pombe
Database: PomBase single-locus phenotype annotations
Description: A cellular process phenotype observed in the vegetative growth phase of the life cycle in which the duration of  histone H2A phosphorylation is longer than normal during a cellular response to methyl methanesulfonate. All histone H2A phosphorylation may be affected, or phosphorylation of specific sites on histone H2A may be affected.
Identifier: FYPO:0007881
Synonyms: increased duration of histone H2A phosphorylation during cellular response to methyl methanesulfonate during vegetative growth; increased duration of histone H2A phosphorylation during cellular response to MMS; prolonged histone H2A phosphorylation during cellular response to methyl methanesulfonate
Parent terms: is a abnormal histone H2A phosphorylation during vegetative growth

Genes whose perturbation gives this phenotype (2):
- hst4 (histone deacetylase, Sirtuin family, NAD-dependent Hst4): hst4-4SA (amino_acid_mutation, Not assayed or wild type, Western blot assay) PMID:34608864
- htb1 (histone H2B Htb1): htb1-G52D (amino_acid_mutation, Not assayed or wild type, Western blot assay) PMID:38718864; htb1-P102L (amino_acid_mutation, Not assayed or wild type, Western blot assay) PMID:38718864
